intestinal hypomagnesemia 1
Danio rerio, Alliance of Genome Resources disease annotations

A hypomagnesemia characterized by very low serum magnesium levels due to defects in intestinal absorption and kidney excretion and secondary hypocalcemia that has material basis in homozygous or compound heterozygous mutations in the TRPM6 gene on chromosome 9q21.

Identifier: DOID:0060883
Synonyms: HOMG1; HSH; hypomagnesemia caused by selective magnesium malabsorption; hypomagnesemia intestinal type 1; hypomagnesemia with secondary hypocalcemia; hypomagnesemic tetany
Parent terms: is a primary hypomagnesemia; is a Hypocalcemia
Evidence codes: IEA electronic annotation

Associated genes (1):
- trpm6 (transient receptor potential cation channel, subfamily M, member 6): implicated via orthology, IEA based on TRPM6 (Hsa)
